# RNA decapping

Organism: Danio rerio
Source: Gene Ontology annotations
Aspect: biological process
Evidence codes: ISS sequence or structural similarity

Cleavage of the 5'-cap of an RNA.

Genes annotated directly (1):
- nudt17 (nudix (nucleoside diphosphate linked moiety X)-type motif 17): involved in, ISS

Further genes annotated to more specific terms (7):
- cnot4a (CCR4-NOT transcription complex, subunit 4a)
- dcp1a (decapping mRNA 1A)
- dcps (decapping enzyme, scavenger)
- edc3 (enhancer of mRNA decapping 3 homolog (S. cerevisiae))
- edc4 (enhancer of mRNA decapping 4)
- patl1 (PAT1 homolog 1, processing body mRNA decay factor)
- patl2 (PAT1 homolog 2)

Identifier: GO:0110154
Parent terms: is a RNA metabolic process
Child terms with annotated genes: mRNA methylguanosine-cap decapping (7)
